GO term: lymphocyte aggregation
Species: Sus scrofa
Database: Gene Ontology annotations
Description: The adhesion of one lymphocyte to one or more other lymphocytes via adhesion molecules.
Identifier: GO:0071593
Parent terms: is a leukocyte aggregation
Child terms with annotated genes: T cell aggregation (1)
Aspect: biological process
Evidence codes: IEA electronic annotation

Genes annotated directly (2):
- JAM2 (junctional adhesion molecule 2): involved in, IEA
- STK10 (serine/threonine kinase 10): involved in, IEA

Further genes annotated to more specific terms (1):
MSN
